Organism: Homo sapiens
Source: Harmonizome dataset DisGeNET Gene-Disease Associations
Set type: disease
Association: gene-disease associations curated from genetic association studies
Measurement: genetic association by data aggregation from genome-wide association and other genetic association studies

Genes (8):
ACKR2, CCL20, CXCL8, HLA-C, IL36G, KRT5, TGFB1, VDR

Gene set: Köbner Phenomenon
Link: https://www.disgenet.org/browser/0/1/0/C0263367
